spinocerebellar ataxia 1
Rattus norvegicus, Rat Genome Database disease ontology annotations

An autosomal dominant cerebellar ataxia that is characterized by ataxia, dysarthria, dysphagia, dystonia and peripheral neuropathy that begins in early adulthood, has material basis in the expanded (CAG)n trinucleotide repeat of ataxin-1 gene on chromosome 6p22.

Identifier: DOID:0050954
Synonyms: ATXN1-RELATED CONDITION; cerebelloparenchymal disorder I; CPD1; Menzel type OPCA; olivopontocerebellar atrophy I; olivopontocerebellar atrophy IV
Parent terms: is a autosomal dominant cerebellar ataxia
Evidence codes: ISO sequence orthology; ISS sequence or structural similarity

Genes annotated directly (1):
- Atxn1 (ataxin 1): ISO from OMIM; ISO from ClinVar PMID:25741868; ISS from MouseDO
